Organism: Mus musculus
Source: Mouse Genome Informatics, Mammalian Phenotype annotations of single-gene genotypes

Genes whose perturbation gives this phenotype (9):
- Clps (colipase, pancreatic): Clps<tm1Lowe>/Clps<tm1Lowe> PMID:11751900
- Cyp7a1 (cytochrome P450, family 7, subfamily a, polypeptide 1): Cyp7a1<tm1Rus>/Cyp7a1<tm1Rus> PMID:8663429
- Cyp8b1 (cytochrome P450, family 8, subfamily b, polypeptide 1): Cyp8b1<tm1Rus>/Cyp8b1<tm1Rus> PMID:12393855
- Eif2ak3 (eukaryotic translation initiation factor 2 alpha kinase 3): Eif2ak3<tm1Dron>/Eif2ak3<tm1Dron> PMID:11430819
- epi (exocrine pancreatic insufficiency): epi/? PMID:4782672
- Nkx2-3 (NK2 homeobox 3): Nkx2-3<tm1Rph>/Nkx2-3<tm1Rph> PMID:10926756
- Sar1b (secretion associated Ras related GTPase 1B): Sar1b<em2Emle>/Sar1b<+> PMID:33964306
- Slc10a2 (solute carrier family 10, member 2): Slc10a2<tm1Pda>/Slc10a2<tm1Pda> PMID:12819193
- Tnf (tumor necrosis factor): Tnf<tm2Gkl>/Tnf<+> PMID:23977107

Phenotype: steatorrhea
passage of large amounts of fat in the feces due to the inability to digest and absorb it
Identifier: MP:0002791
Synonyms: stearrhea
Parent terms: is a increased lipid level; is a abnormal feces lipid level
